Gene list: DMC1
Species: Homo sapiens
Database: Enrichr library Enrichr Submissions TF-Gene Coocurrence
Set type: genes that most often occur with a transcription factor in gene lists submitted by users
Resource: http://amp.pharm.mssm.edu/Enrichr

Genes (299):
AHR, AIRE, AKR1D1, ALDOC, ALPP, ANLN, ASF1B, ASPM, ATAD2, ATAD5, ATP1B1, AURKA, AURKB, BARD1, BHLHE40, BIRC3, BIRC5, BLM, BLZF1, BRCA1, BRCA2, BRIP1, BUB1, BUB1B, C21orf58,
CACNA1A, CADPS2, CCBE1, CCNA2, CCNB1, CCNB2, CCND1, CCND2, CCNE2, CCNF, CCR6, CDC20, CDC25A, CDC25C, CDC45, CDC6, CDC7, CDCA2, CDCA3, CDCA5, CDCA7, CDCA8, CDK1, CDK2, CDKN1A,
CDKN3, CDT1, CELSR1, CENPA, CENPE, CENPF, CENPH, CENPI, CENPK, CENPM, CENPU, CENPW, CEP55, CFAP418, CHAF1A, CHAF1B, CHEK1, CHEK2, CHRNA5, CIT, CKAP2L, CKS1B, CKS2, CLSPN, CMKLR2,
COLEC11, CREB1, CXCL10, DAPP1, DDIT4, DDR2, DDX51, DEPDC1, DEPDC1B, DHFR, DIAPH3, DLC1, DLGAP5, DNA2, DPYSL2, DSCC1, DTL, DTWD2, DUSP1, DUSP19, E2F1, E2F2, E2F7, E2F8, ECT2,
EFNA2, EGR1, EID2B, ERAP2, ERCC6L, ESCO2, ESPL1, EXO1, EZH2, F2R, FADS1, FANCA, FANCD2, FANCI, FBXO5, FEN1, FGFR1, FKBP14, FKBP5, FKTN, FOS, FOXM1, FZD9, GABPB2, GDF15,
GINS1, GINS2, GJC1, GMNN, GTPBP4, GTSE1, H2AX, H2AZ1, HACD4, HASPIN, HELLS, HJURP, HMGB2, HMMR, HNRNPU, HOOK1, HOOK2, HSD17B7, HSPB1, ID3, IL10, IL18, INIP, JUN, KCNH6,
KIF11, KIF14, KIF15, KIF18A, KIF20A, KIF20B, KIF23, KIF2C, KIF4A, KIFC1, KNL1, KNTC1, KPNA2, LGALS1, LILRB1, LMNB1, LMOD3, LRIG1, MAD2L1, MAGT1, MBD4, MCM10, MCM2, MCM3, MCM4,
MCM5, MCM6, MCM7, MCM8, MCMDC2, MELK, MELTF, MKI67, MND1, MRPS12, MRTFA, MSH2, MSH3, MSH6, MT2A, MYB, MYBL2, MYC, NCAPG, NCAPH, NCOA3, NDC80, NEIL3, NEK2, NLRP8,
NUBPL, NUF2, NUSAP1, OCIAD1, OIP5, ORC1, ORC6, OSER1, PBK, PCDHB16, PCLAF, PCNA, PDE4C, PDPK1, PHGDH, PIMREG, PKMYT1, PLK1, PLK4, PMAIP1, PNPT1, POLA1, POLA2, POLE2, POLQ,
POLR1B, PPA2, PRC1, PRG2, PRIM1, PRR11, PRXL2A, PSMC3IP, PTP4A3, PTTG1, PXDN, RACGAP1, RAD51, RAD51AP1, RAD54L, RFC2, RFC3, RFC4, RFC5, RPL7L1, RRM1, RRM2, S100A4, SACK1D, SEMA3E,
SERPINB8, SGO1, SHCBP1, SKA1, SKA3, SLC16A12, SLC25A51, SLC2A3, SLC44A4, SLC7A11, SLC7A5, SMC2, SMC4, SOAT2, SPC24, SPC25, STC2, STIL, STMN1, STRIP2, TACC3, TCAF1, TFRC, THBS1, TICRR,
TINAGL1, TK1, TMEM17, TOP2A, TPX2, TRAF3, TRIP13, TTK, TUBA1B, TXNIP, TYMS, UBE2C, UBE2T, UHRF1, UNG, USP49, VSIG2, WDHD1, WDR76, XRCC2, XTBD1, ZNF430, ZNF486, ZWINT
